MAPK8IP2
Homo sapiens, miEAA, NPInter mature

microRNAs (22):
hsa-miR-1185-5p hsa-miR-1286 hsa-miR-1304-5p hsa-miR-148b-3p hsa-miR-185-3p hsa-miR-186-3p hsa-miR-1972 hsa-miR-31-3p hsa-miR-3173-3p hsa-miR-3184-5p hsa-miR-3202 hsa-miR-423-3p hsa-miR-4256 hsa-miR-4269 hsa-miR-4306 hsa-miR-486-3p hsa-miR-520g-3p hsa-miR-520h hsa-miR-665 hsa-miR-765 hsa-miR-877-3p hsa-miR-920
